Organism: Homo sapiens
Source: ChEA3 tissue library, fibroblast
Content: genes co-expressed with the factor in samples of this tissue

Co-expressed genes (300):
LSP1P3, RP1-161C16.1, PAICSP6, RP11-119F7.3, UTS2, CTD-2555K7.1, KB-1042C11.1, RPS3AP53, RP11-476B13.2, OR7E104P, RP11-98J23.2, AC002543.2, SNX18P10, RP11-472I20.6, SLC22A10, RP11-1099M24.8, RIMKLBP2, CYCSP11, RP11-420A21.1, AC010547.9, MTCO2P11, FCF1P7, COX7BP2, THAP5P1, PAN3,
DDHD1, TNK1, OR7E13P, RNF38, CTD-3148I10.9, RP11-231C14.4, CTD-2353N24.1, PGBD1, GOLGA8H, RASGRF1, SNX27, RP11-575C1.1, CTD-2015H6.2, KLHL12, BCKDHB, CALM1P2, TAS2R64P, RPL32P34, RPL30P1, RP11-452J6.2, RP3-522D1.2, PTBP2, AC011406.2, VN1R83P, MCOLN3,
RP11-537I16.2, CH17-223I5.7, FBXO38, RP5-966M1.5, IKZF2, NCBP2, RP11-271C24.3, SPANXD, MTND4P11, NAIP, BLZF2P, AC018463.4, HENMT1, ANKRD65, TSGA10, C1QTNF3-AMACR, AC090453.1, RP11-624D20.1, ALDH9A1, AC009238.6, ZNF780A, AC013467.1, NDUFA5P3, CFAP44, BOLA3P3,
NBPF14, STX8P1, RPL23AP20, SLC35B3, ADHFE1, RP11-303G3.6, RP11-397J20.1, RP3-405J10.2, RP11-540B6.2, MT1HL1, LETMD1, ZDHHC2, EYS, TAS2R30, KRR1P1, TSACC, SNX18P25, FBXO3, RP11-640N20.5, LRRC18, CNEP1R1, RP11-332G1.1, POU2AF3, CLRN1, B3GALNT1P1,
RP11-583F2.6, ANKMY1, ZNF789, PRR4, RP11-365D23.4, RP11-956A19.1, GPATCH2L, FLACC1, ARHGAP15, TRAPPC3L, DDX5, RPL17P17, CTD-2530H12.5, ZNF674, CTC-471F3.5, PIGL, GPAT2, DUSP5P1, ZBED8L, PARGP1, NFKBIZ, SPATA6L, NBPF2P, CAMK2D, BNIP2,
PTPN7, RPL7P14, WBP1LP2, PPP2R5C, PDXDC2P, ZNF326, MC2R, RP11-745I13.1, PABPC1P1, KLHDC10, AC009950.1, LRRC10, DENND10, RP11-517P14.7, RP11-344N17.12, RP13-210D15.4, BCO2, ATP6V0A2, PTTG1P1, ZNF18, SLC38A2, ANKRD36C, RP11-613H2.1, RP11-295P9.13, PCID2,
IFT81, VEZT, RP11-335L23.2, ZNG1A, CRYZL1, RP11-2H8.4, PRDX3, RP11-484L7.2, METTL15P1, METTL4, ZNF101P2, ZNF215, CFAP69, RP11-451F20.1, TMEM217, RP11-112N19.2, MIOX, NAT16, RBBP4P2, TMEM67, CTC-326K19.6, TOX, HSP90AB4P, XPNPEP1, RP13-33H18.1,
PKNOX1, IQCF1, COPS5, IARS2P1, TULP4, CFL2, ATXN2, RP11-330C7.3, TERB1, ZNF169, KIAA0753, RP11-162G10.1, DNM1P46, RP11-332O19.2, SLIRP-OT1, CHD1, LILRB4, TYW5, ARMC8, PRDM15, RXYLT1, ZNF596, SRSF6, RP11-640N20.1, SYCP1,
GOLGA6L4, ZNF568, TVP23BP2, CDY4P, COX19, KDM4C, ZNF451, GADL1, GCNT4, HIGD1AP16, PSORS1C2, LPAL2, PRORP, TXNL1, TMEM81, SLC30A9, RP4-635E18.9, RP11-810D13.1, CDV3, KRT8P45, RP11-583F2.1, LRRC39, RP11-526A4.1, DENND1B, DNAJC22,
CH17-258A22.4, MYLK3, CLLU1, RP11-113D6.10, GMPR2, TOR1AIP2, ADGRD2, APOBEC4, RP11-307A17.2, GUSBP2, HSPD1P15, MAPK1IP1L, PRAMEF31P, SLFN12L, SIDT1, UBR2, PINLYP, PEX2, RASSF6, RPS6KA5, GVQW1, RPL7P24, RASA2, RPL31P15, CLEC4C,
IL23R, CEP128, FNIP1, RPLP1P6, PCDHA4, RET, CFAP97D1, RBM28, AC004813.1, EXOC8, EDEM1, TRIM59, KLRG1, GYG2P1, CTC-281F24.3, TPH2, RP5-1000K24.2, ATP10B, TXK, IFT88, TSLIG3C, ZNF766, ZNF19, MZB1, MED17,
IKZF3, TARS3, CNOT9, ST6GALNAC1, DGKB, KRT8P23, RP11-153M7.3, TCF24, KCNB1, TCF23, THUMPD1, CDK7, SRP9, AL365202.1, RP11-301G23.1, UGT2B15, CLUL1, HNRNPH1, TAS2R4, ZNF248, N4BP2L2, AC009060.1, RP11-402K9.1, SMU1, PSMA4

Transcription factor: ZNF23 (zinc finger protein 23)
